Organism: Homo sapiens
Source: miEAA, miRPathDB GO Biological process mature

microRNAs (3):
hsa-miR-150-3p, hsa-miR-3162-3p, hsa-miR-324-5p

microRNA set: regulation of protein sumoylation
